Organism: Caenorhabditis elegans
Source: WormEnrichr library PPI Hubs BioGRID 2018
Set type: interaction partners of the named gene

Genes (11):
axl-1, C05C10.5, cgh-1, dlg-1, ess-2, gei-4, meg-4, mig-5, pat-12, skp-1, slfl-5

Gene list: dsh-2
